Organism: Drosophila melanogaster
Source: FlyBase phenotype annotations (phenotypic class, or the anatomical structure affected)

Genes whose perturbation gives this phenotype (1):
- insc (inscuteable): insc<8> PMID:9347916

Further genes annotated to more specific terms (2):
- LanA (Laminin A)
- rho (rhomboid)

Phenotype: abdominal 4 ventral oblique muscle cell
Any muscle cell (FBbt:00005074) that is part of some abdominal 4 ventral oblique muscle (FBbt:00058603).
Identifier: FBbt:00000791
Synonyms: A4 VO cell
Parent terms: is a A1-7 ventral oblique muscle cell; is a abdominal 4 oblique muscle cell; part of abdominal 4 ventral oblique muscle
Child terms with annotated genes: muscle cell of abdominal 4 ventral oblique muscle 1 (2); muscle cell of abdominal 4 ventral oblique muscle 2 (2); muscle cell of abdominal 4 ventral oblique muscle 3 (1); muscle cell of abdominal 4 ventral oblique muscle 6 (1)
